Organism: Homo sapiens
Source: Gene Ontology annotations
Aspect: biological process
Evidence codes: IMP mutant phenotype; ISS sequence or structural similarity

Genes annotated directly (2):
- GSC (goosecoid homeobox): involved in, IMP PMID:24290375
- SOX9 (SRY-box transcription factor 9): involved in, ISS

GO term: neural crest cell fate specification
The process in which a cell becomes capable of differentiating autonomously into a neural crest cell in an environment that is neutral with respect to the developmental pathway; upon specification, the cell fate can be reversed.
Identifier: GO:0014036
Parent terms: is a stem cell fate specification; part of neural crest cell fate commitment
